Organism: Sus scrofa
Source: Gene Ontology annotations
Aspect: biological process
Evidence codes: IBA biological aspect of ancestor; IEA electronic annotation

Genes annotated directly (3):
- BMP2 (bone morphogenetic protein 2): involved in, IEA
- CILP (cartilage intermediate layer protein): involved in, IBA; IEA
- INPPL1 (inositol polyphosphate phosphatase like 1): involved in, IBA

GO term: negative regulation of insulin-like growth factor receptor signaling pathway
Any process that stops, prevents, or reduces the frequency, rate or extent of insulin-like growth factor receptor signaling.
Identifier: GO:0043569
Synonyms: down regulation of insulin-like growth factor receptor signaling pathway; down-regulation of insulin-like growth factor receptor signaling pathway; downregulation of insulin-like growth factor receptor signaling pathway; negative regulation of IGF receptor signaling pathway; negative regulation of IGF receptor signalling pathway; negative regulation of insulin-like growth factor receptor signalling pathway
Parent terms: is a negative regulation of signal transduction; is a regulation of insulin-like growth factor receptor signaling pathway
Regulates: negatively regulates insulin-like growth factor receptor signaling pathway
